fetal alcohol spectrum disorder
Mus musculus, Rat Genome Database disease ontology annotations

A specific developmental disorder and physical disorder that is characterized by physical, behavioral and learning birth defects resulting from maternal ingestion of alcohol during pregnancy.

Identifier: DOID:0050696
Synonyms: FAE (fetal alcohol effects); FASD; fetal alcohol syndrome; growth retardation, facial abnormalities, and central nervous system dysfunction
Parent terms: is a specific developmental disorder; is a alcohol-induced mental disorder; is a Fetal Diseases
Child terms with annotated genes: fetal alcohol syndrome (2); alcohol-related birth defects (3)
Evidence codes: IEP expression pattern; IMP mutant phenotype; ISO sequence orthology

Genes annotated directly (44):
- Ank3 (ankyrin 3, epithelial): ISO from CTD PMID:29109170
- Apoe (apolipoprotein E): IMP PMID:15007105
- Avp (arginine vasopressin): ISO PMID:15142835
- Bpifa1 (BPI fold containing family A, member 1): ISO from CTD PMID:15513904
- C3 (complement component 3): ISO PMID:30657461
- Camk2a (calcium/calmodulin-dependent protein kinase II alpha): ISO from ClinVar PMID:25741868
- Cat (catalase): ISO from CTD PMID:26074427
- Crhr1 (corticotropin releasing hormone receptor 1): sexual dimorphism, ISO PMID:29251811
- Dio3 (deiodinase, iodothyronine type III): treatment, ISO PMID:23763370
- Dnmt1 (DNA methyltransferase 1): ISO PMID:26509893
- Dnmt3b (DNA methyltransferase 3B): ISO PMID:26509893
- Drd2 (dopamine receptor D2): ISO PMID:26509893; ISO PMID:28710248
- Ehmt2 (euchromatic histone lysine N-methyltransferase 2): ISO PMID:26509893
- Gabrb3 (GABRB3, gamma-aminobutyric acid type A receptor subunit beta 3): sexual dimorphism, IEP PMID:30312858 | treatment, ISO PMID:23763370
- Gabrg2 (gamma-aminobutyric acid type A receptor, subunit gamma 2): ISO PMID:18514412
- Grin2b (glutamate receptor, ionotropic, NMDA2B (epsilon 2)): treatment, ISO PMID:22037411; ISO PMID:23763370
- Hc (hemolytic complement): ISO PMID:30657461
- Hdac2 (histone deacetylase 2): ISO PMID:26509893
- Hdac4 (histone deacetylase 4): ISO PMID:26509893
- Hsd11b2 (hydroxysteroid 11-beta dehydrogenase 2): ISO PMID:26342748
- Igf1 (insulin-like growth factor 1): ISO PMID:16909201
- Igf1r (insulin-like growth factor I receptor): ISO PMID:16909201
- Mat2a (methionine adenosyltransferase 2A): ISO PMID:26180184
- Mecp2 (methyl CpG binding protein 2): ISO PMID:26509893 | treatment, ISO PMID:23763370
- Mir326 (microRNA 326): ISO PMID:28710248
- Mir7b (microRNA 7b): ISO PMID:28710248
- Mtr (5-methyltetrahydrofolate-homocysteine methyltransferase): ISO PMID:26180184
- Nos1 (nitric oxide synthase 1, neuronal): ISO from CTD PMID:25511929
- Nr3c2 (nuclear receptor subfamily 3, group C, member 2): sexual dimorphism, ISO PMID:29251811
- Oprk1 (opioid receptor, kappa 1): ISO PMID:29678771
- Oprl1 (opioid receptor-like 1): ISO PMID:29678771
- Pdyn (prodynorphin): ISO PMID:29678771
- Per2 (period circadian clock 2): treatment, ISO PMID:31329297
- Pnoc (prepronociceptin): ISO PMID:29678771
- Pomc (pro-opiomelanocortin-alpha): treatment, ISO PMID:31329297
- Prl (prolactin): ISO PMID:26509893; ISO PMID:28710248
- Pten (phosphatase and tensin homolog): ISO PMID:12700235
- Rasgrf1 (RAS protein-specific guanine nucleotide-releasing factor 1): treatment, ISO PMID:23763370
- Rps6ka1 (ribosomal protein S6 kinase A1): ISO from CTD PMID:29109170
- Setd7 (SET domain containing (lysine methyltransferase) 7): ISO PMID:26509893
- Slc25a12 (solute carrier family 25 (mitochondrial carrier, Aralar), member 12): treatment, ISO PMID:23763370
- Slc6a4 (solute carrier family 6 (neurotransmitter transporter, serotonin), member 4): ISO PMID:26180184
- Tlr4 (toll-like receptor 4): ameliorates, IMP PMID:30312858
- Ube3a (ubiquitin protein ligase E3A): treatment, ISO PMID:23763370

Further genes annotated to more specific terms (2):
Rhoa, Arhgef10
